KLHL32 (Homo sapiens): relations recorded in MSigDB transcription factor motif sets

KLHL32 has its expression controlled by CDC5L; NF1; SREBF1.